Set: TG(24:1(15Z)/22:6(4Z,7Z,10Z,13Z,16Z,19Z)/22:4(7Z,10Z,13Z,16Z))
Species: Homo sapiens
Database: Harmonizome dataset HMDB Metabolites of Enzymes
Link: http://www.hmdb.ca/metabolites/HMDB52372
Set type: metabolite
Association: protein-metabolite associations by manual literature curation
Measurement: association by literature curation

Genes (34):
- MOGAT2 (monoacylglycerol O-acyltransferase 2)
- LIPF (lipase F, gastric type)
- P4HB (prolyl 4-hydroxylase subunit beta)
- APOC3 (apolipoprotein C3)
- MOGAT1 (monoacylglycerol O-acyltransferase 1)
- PLB1 (phospholipase B1)
- DGAT2 (diacylglycerol O-acyltransferase 2)
- PNLIPRP1 (pancreatic lipase related protein 1)
- LPL (lipoprotein lipase)
- APOE (apolipoprotein E)
- DGAT1 (diacylglycerol O-acyltransferase 1)
- MOGAT3 (monoacylglycerol O-acyltransferase 3)
- SLC27A1 (solute carrier family 27 member 1)
- CPT1A (carnitine palmitoyltransferase 1A)
- CD36 (CD36 molecule (CD36 blood group))
- PNLIPRP2 (pancreatic lipase related protein 2 (gene/pseudogene))
- LIPG (lipase G, endothelial type)
- CPT1B (carnitine palmitoyltransferase 1B)
- APOA4 (apolipoprotein A4)
- APOA1 (apolipoprotein A1)
- LIPA (lipase A, lysosomal acid type)
- CEL (carboxyl ester lipase)
- CES1 (carboxylesterase 1)
- PNPLA3 (patatin like domain 3, 1-acylglycerol-3-phosphate O-acyltransferase)
- CPT2 (carnitine palmitoyltransferase 2)
- LIPC (lipase C, hepatic type)
- PNPLA4 (patatin like domain 4, phospholipase and triacylglycerol lipase)
- PNLIP (pancreatic lipase)
- APOA5 (apolipoprotein A5)
- APOB (apolipoprotein B)
- CETP (cholesteryl ester transfer protein)
- MGLL (monoglyceride lipase)
- MTTP (microsomal triglyceride transfer protein)
- LIPE (lipase E, hormone sensitive type)
